Organism: Mus musculus
Source: DIANA-TarBase v9

Targets supported by HITS-CLIP (2):
Raf1, Ube2d2a

microRNA: mmu-miR-497a-3p
